Organism: Homo sapiens
Source: ChEA3, ARCHS4 co-expression library
Content: the 300 genes whose expression follows the factor's most closely across public RNA-seq samples

Co-expressed genes (300):
SHOX, HNRNPA1P54, ZNF26, BTBD7P1, GDPGP1, CRISP2, OR7E26P, NDUFV3, ANKRD30BP1, USP8, RBM22P2, RPSAP48, PCDHB1, NEUROD2, ZBTB8B, OR7E33P, CACNA1D, HNRNPA1P40, ZBTB8A, PDE11A, ZNF793, CA5A, RILPL1, PDZD7, TMCO2,
FAM221A, SPATA17, PPARA, RPS6KA5, NPFFR1, SLC2A4, ANKRD30B, HEPACAM, CNNM2, TSLIG3C, ZNF70, PGBD4, GEMIN6, MARVELD2, ZNG1C, SLC35E3, ZNF688, IFNK, CNR2, TRIM72, TSLIG1, RPS6KA6, OR7E35P, OR7E46P, GANAB,
ZNF891, ZNF556, OR7E109P, MORN3, SEC61A1, ZNF506, GPM6A, CCDC122, SLITRK5, ZNF713, RPLP0P2, MPV17L, SCLY, ADAMTSL3, CACNA1A, MCF2L2, PLD5, TMEM266, DMAC2L, S1PR2, LMOD3, SPATA4, METTL21A, CEP43, NMNAT1,
TRIM73, DNASE1, SLC9A4, TCF23, ISY1-RAB43, AP4S1, NUCB1, HERC2P8, HERC2P5, SLC60A2P1, FAM227A, GMFB, ZNF320, TTC28, ZNF431, GTF2IRD2, ZNF554, ASB3, SPINK9, TMEM212, RNFT2, ZNF382, TLCD2, RAB12, AP1M1,
LIPH, TFAP4, WDR1, YIPF4, ZNF557, WTIP, KIR3DX1, SINHCAFP3, P4HB, RAB1B, APH1A, ATAD3C, PKD1L2, HCAR1, ZNF419, RPAIN, CATSPERG, FLII, OR7E28P, GRAMD4P3, NPM1P40, NTNG1, SMG5, KCNJ2, PRRG3,
P2RX5-TAX1BP3, FAM228B, ZNF774, UPF1, HYPK, ALG14, GTF2IP7, FAM184B, SZRD1, MOGAT3, WDPCP, SPIRE2, STPG1, BLTP2, SDF4, ZNF674, SUZ12P1, PPIAL4G, XPNPEP3, SCAND2P, FAM124A, U2AF2, TCEANC2, SPACA4, ZNF665,
LASP1, ATXN7L3, CCNB3P1, SLITRK4, MOGS, EIF4G1, TTC7B, NEGR1, ZNF785, AFMID, LRTOMT, GOLGA6L1, LRRC57, MARVELD3, ACBD7, ODF2L, TRIM41, ZNF383, FBXL18, PTPA, COA8, MAB21L3, RPN1, DOCK7, MINK1,
ATP1A4, ERCC4, RHD, PCDHA4, CYSLTR1, PGM5P2, OR7D2, DNMT3A, SLC25A16, LRRC59, HTATSF1P1, CTNNA1, KCNJ3, BCAS4, HDLBP, ZNF414, GNRHR2, ZNF829, KIF6, LYPD4, PLEKHA3, C5AR2, ZNF333, MGAT4C, PAAF1,
OLA1P3, USP5, ZNF445, METTL2A, ZNF850, NFE2L1, FAM153CP, NUGGC, INPPL1, HNRNPUL2-BSCL2, PLA2G4C, FSIP2, GABPB2, NEK5, HINFP, PIAS2, MYH9, PLCE1, MRPS17P1, KCTD19, SLC39A7, FBXO48, SND1, ZNF302, ELOCP4,
NMTRS-TGA3-1, IGHD1-1, IGHD1-14, IGHD1-20, IGHD1-26, IGHD1-7, IGHD1OR15-1A, IGHD1OR15-1B, IGHD2-21, IGHD4-11, IGHD4-17, IGHD4-23, IGHD4-4, IGHD4OR15-4A, IGHD4OR15-4B, IGHD5-12, IGHD5-18, IGHD5-24, IGHD5-5, IGHD5OR15-5A, IGHD5OR15-5B, IGHD6-13, IGHD6-19, IGHD6-25, IGHD6-6,
IGHD7-27, IGHVIII-22-2, TRBD1, TRDD1, TRDD2, TRDD3, TRIM60P10Y, ZDHHC5, RIC8B, EIF4H, IGHD3OR15-3A, IGHD3OR15-3B, TSPY21P, XKR4, ZNF716, ELOCP13, KRTAP5-14P, IDO2, PRKCSH, AKT1, NEDD4, YWHAEP2, TMEM192, PNPLA6, MTND3P3,
RPAP2, TSPY16P, SENP7, ZNF8, ZNHIT1, TPD52L2, MYLK3, SLC25A45, LINC02210, CCDC30, CHPF2, TRAF7, TFE3, SH2D3A, PLXNB2, BSG, LCMT2, TMEM68, RAB5C, IGHD2OR15-2A, IGHD2OR15-2B, RAB35, GNB2, ZSWIM1, NSRP1

Transcription factor: ZC3H8 (zinc finger CCCH-type containing 8)
